Lornoxicam Action Pathway
Rattus norvegicus, PathWhiz, Enrichment Map gene sets

Identifier: PW000677
Note: members projected from human orthologs

Genes (25):
Akr1c3 Alox12 Alox12b Alox15 Alox15b Alox5 Cbr1 Cyp2b2 Cyp2e1 Cyp2j4 Cyp2u1 Cyp4f17 Cyp4f18 Cyp4f4 Ephx2 Gpx1 Lta4h Ltc4s Prxl2b Ptgds Ptges Ptgis Ptgs1 Ptgs2 Tbxas1
